# Short stature webbed neck heart disease

Organism: Homo sapiens
Source: Enrichr library Rare Diseases AutoRIF Gene Lists
Set type: genes associated with a disease
Resource: https://amp.pharm.mssm.edu/geneshot/

Genes (29):
BOLL, BRAF, CYP21A1P, CYP21A2, HLA-C, HLA-DRB1, HRAS, KRAS, LAMA1, MAL, MAP2K1, MAP2K2, MIA, NF1, NIPBL, NRAS, PTPN1, PTPN11, PTPN2, PTPN6, RAF1, RIT1, SHOC2, SMCHD1, SOS1,
SRC, SRY, TYMS, USP14
